Organism: Rattus norvegicus
Source: Alliance of Genome Resources disease annotations
Evidence codes: IEA electronic annotation

Associated genes (1):
- Brca2 (BRCA2, DNA repair associated): implicated via orthology, IEA based on BRCA2 (Hsa), Brca2 (Mmu)

Disease: Fanconi anemia complementation group D1
A Fanconi anemia that has material basis in homozygous or compound heterozygous mutation in the BRCA2 gene on chromosome 13q13.
Identifier: DOID:0111089
Synonyms: FAD1; FANCD1
Parent terms: is a autosomal recessive disease; is a Fanconi anemia
